GO term: glycoprotein catabolic process
Species: Candida albicans SC5314
Database: Gene Ontology annotations
Description: The chemical reactions and pathways resulting in the breakdown of a glycoprotein, a protein that contains covalently bound glycose (i.e. monosaccharide) residues; the glycose occurs most commonly as oligosaccharide or fairly small polysaccharide but occasionally as monosaccharide.
Identifier: GO:0006516
Synonyms: glycoprotein breakdown; glycoprotein catabolism; glycoprotein degradation
Parent terms: is a glycoprotein metabolic process; is a protein catabolic process; is a carbohydrate derivative catabolic process
Child terms with annotated genes: ubiquitin-dependent glycoprotein ERAD pathway (1)
Aspect: biological process
Evidence codes: IBA biological aspect of ancestor

Genes annotated directly (2):
- CAALFM_CR06030CA (uncharacterized protein): involved in, IBA
- CAALFM_CR02800CA (uncharacterized protein): involved in, IBA

Further genes annotated to more specific terms (1):
MNS1
